Myocardial Reperfusion Injury
Homo sapiens, Rat Genome Database disease ontology annotations

Damage to the MYOCARDIUM resulting from MYOCARDIAL REPERFUSION (restoration of blood flow to ischemic areas of the HEART.) Reperfusion takes place when there is spontaneous thrombolysis, THROMBOLYTIC THERAPY, collateral flow from other coronary vascular beds, or reversal of vasospasm.

Identifier: DOID:9007838
Synonyms: Myocardial Ischemic Reperfusion Injury; Myocardial Reperfusion Injuries
Parent terms: is a cardiomyopathy; is a Reperfusion Injury; is a Myocardial Ischemia
Evidence codes: EXP inferred from experiment; IDA direct assay; IEP expression pattern; IMP mutant phenotype; ISO sequence orthology

Genes annotated directly (293):
- PECAM1: ISO PMID:8989147
- PTGER3: treatment, ISO PMID:10193764
- STAT1 (signal transducer and activator of transcription 1): ISO PMID:16935931
- AGTR1 (angiotensin II receptor type 1): ISO PMID:21078800
- ALOX5: ISO PMID:20011686
- MDM2: ISO PMID:14644432
- MIR598: EXP from CTD PMID:22050707
- MIR30A: treatment, ISO PMID:25137026
- MSTN: ISO PMID:30765322
- SMAD3: treatment, ISO PMID:22913380
- PRKD1: ameliorates, ISO PMID:24345679
- GCG: treatment, IDA PMID:24125539
- MIR21: EXP from CTD PMID:22050707; ISO PMID:19380620 | exacerbates, ISO PMID:24825878
- MIR494: ISO PMID:20837890 | ameliorates, ISO PMID:20837890; ISO PMID:33982231
- IL1RN: IDA PMID:22649318
- P2RY12: IMP PMID:20431845
- HSPA5: treatment, ISO PMID:24129401; ISO PMID:25547710
- NFKBIA: treatment, ISO PMID:19304943
- MIR23B: EXP from CTD PMID:22050707
- CREBBP: treatment, ISO PMID:24338162
- PDIA3: ISO PMID:12872233
- CXCL2: ISO PMID:11342480
- NPR3: ISO PMID:15337698
- HDAC3: ameliorates, ISO PMID:33982231
- HSP90B1: ISO PMID:27076094
- CXCL6: ISO PMID:11342480
- BNIP3: ISO PMID:28661226 | treatment, ISO PMID:16645637
- STAT3: treatment, ISO PMID:23796350
- RNLS: IDA PMID:21178975; ISO PMID:21178975
- HTRA2: ISO PMID:15611365
- H2AX: treatment, ISO PMID:23108649
- MIR542: EXP from CTD PMID:22050707
- CFLAR: treatment, ISO PMID:18466417
- MMP1: IDA PMID:12892382; ISO PMID:17996137
- ADRB1: EXP from CTD PMID:10900253; ISO PMID:17201736
- MIR369: EXP from CTD PMID:22050707
- MMP2: ISO PMID:16699069 | treatment, ISO PMID:23889688
- S100B: ISO PMID:21663912
- SLC8A1: EXP from CTD PMID:15215644; ISO PMID:17267548; ISO PMID:17822695
- OXT: ISO PMID:19234577
- OLR1: treatment, ISO PMID:12384456
- ESR1: ISO PMID:18314151
- SOD2: ISO PMID:11864929 | treatment, IMP PMID:12668130
- SFRP2: ISO PMID:19109969
- SERPINA3: IMP PMID:7562495
- EDN1: EXP from CTD PMID:15642760; ISO PMID:18586023
- AGT: EXP from CTD PMID:19166939
- MIR301B: EXP from CTD PMID:22050707
- MIR502: ISO from CTD PMID:22050707
- CNR2: ISO PMID:17950273
- PTEN: EXP from CTD PMID:19038262 | treatment, ISO PMID:20951693
- VCAM1: ISO PMID:23052973
- ATP2A1: ISO PMID:17630344
- PPARG: ISO PMID:18562925
- TIMP4: ISO PMID:12707244
- NFE2L2: ISO PMID:24915518
- HMOX1: ISO PMID:12709584; ISO PMID:16699460 | treatment, IMP PMID:23921302; ISO PMID:22179023
- EDNRA: ISO PMID:18586023
- SOD1: treatment, IDA PMID:19277497; IMP PMID:12668130; ISO PMID:23629152
- CXCL1: ISO PMID:11342480
- MIR140: ISO PMID:31792649 | exacerbates, ISO PMID:30259997
- MKI67: ISO PMID:22405128
- NFE2L1: treatment, ISO PMID:20501665
- TNC (tenascin C): ISO PMID:20554738
- PHLDA3 (pleckstrin homology like domain family A member 3): EXP from CTD PMID:34351043
- TLR2: ISO PMID:19274437; ISO PMID:32626996 | treatment, ISO PMID:22402367; ISO PMID:32377693
- CYBB: EXP from CTD PMID:19207477
- MBL2: treatment, IMP PMID:25482922
- EPHX2: EXP from CTD PMID:19834332
- ABCC8: ISO PMID:18316485
- AKT2: ISO PMID:16418318
- MIR27A: EXP from CTD PMID:22050707
- BECN1: ISO PMID:20812860 | treatment, ISO PMID:20821058
- MAPK8: ISO PMID:15309413 | treatment, ISO PMID:31583047
- HRH2: susceptibility, ISO PMID:23467745
- ANGPT2: ISO PMID:12737621
- AIFM1: ISO PMID:23685150
- MIR193A: EXP from CTD PMID:22050707
- MIR296: EXP from CTD PMID:22050707
- DNM1L: ameliorates, ISO PMID:30259997
- ECE1: ISO PMID:12193087; ISO PMID:18586023
- MIR532 (microRNA 532): EXP from CTD PMID:22050707
- ATP1A1: EXP from CTD PMID:29702141
- PIK3CG: ISO PMID:20179753
- UCP2: ISO PMID:19526854
- PLN: EXP from CTD PMID:10734148 | treatment, ISO PMID:21934351
- MIR375: EXP from CTD PMID:22050707
- KLRK1: treatment, ISO PMID:23953572
- CBL: severity, ISO PMID:24583314
- IL36RN: ISO PMID:32048631
- PPARA (peroxisome proliferator activated receptor alpha): EXP from CTD PMID:16411023
- ADA: ISO PMID:16641873
- MIR758: EXP from CTD PMID:22050707
- SH2B3 (SH2B adaptor protein 3): ISO PMID:25628389
- PLD2: ISO PMID:15752718
- UTS2: ISO PMID:17900760
- APEX1: ISO PMID:17602955
- IL1B: ISO PMID:17134725 | treatment, ISO PMID:31583047
- CASR: ISO PMID:21766206
- MIR320A: ameliorates, ISO PMID:25268616 | treatment, ISO PMID:19380620; ISO PMID:30840298
- ICAM1: EXP from CTD PMID:12087064; ISO PMID:20851484
- OPRD1: ISO PMID:12136724
- TNF: ISO PMID:24157164 | treatment, ISO PMID:31583047
- MIR411: EXP from CTD PMID:22050707
- IL18RAP: ISO PMID:19164288
- BID: ISO PMID:11934844; ISO PMID:19940077
- MIR27B: EXP from CTD PMID:22050707
- PAWR (pro-apoptotic WT1 regulator): treatment, ISO PMID:18055876
- VEGFA: EXP from CTD PMID:22050707
- MBL1P: ISO PMID:11560858; ISO PMID:15972690
- RNF41: severity, ISO PMID:21312039
- CAT: EXP from CTD PMID:21600015; ISO PMID:11510883
- PRKCD: ISO PMID:17322024
- NPPC: ISO PMID:15337698
- MIR331: EXP from CTD PMID:22050707
- MIR20B: EXP from CTD PMID:22050707
- AGL: ISO PMID:9281456
- XDH: ISO PMID:3162724
- MIR183: EXP from CTD PMID:22050707
- HSP90AA1: disease progression, ISO PMID:27076094
- MIR346 (microRNA 346): EXP from CTD PMID:22050707
- SORD: EXP from CTD PMID:18549825; ISO PMID:14525943
- GAPDH: treatment, ISO PMID:27129213
- SLC9A1: ISO PMID:22803959
- MIR222: ameliorates, ISO PMID:25863248
- NOS3: EXP from CTD PMID:12354446; ISO PMID:18390819; ISO PMID:20828747 | treatment, ISO PMID:29274587; ISO PMID:29299201
- SLC25A4: treatment, ISO PMID:24126566
- MAP3K5: treatment, ISO PMID:31583047
- TLR4: ISO PMID:14962484; ISO PMID:32626996
- BCL2: ISO PMID:16289365 | treatment, ISO PMID:20821058; ISO PMID:23364609; ISO PMID:31583047
- CASP8: EXP from CTD PMID:14998631; ISO PMID:11934844
- CASP9: EXP from CTD PMID:14998631; ISO PMID:11934844 | ameliorates, ISO PMID:30259997 | treatment, ISO PMID:29538428
- CAST: ISO PMID:12482022 | ameliorates, IMP PMID:14519437
- IRAK1: ISO PMID:15793310
- BAX: EXP from CTD PMID:20026869 | treatment, ISO PMID:21223820; ISO PMID:25547710; ISO PMID:31583047
- SLC2A1: ISO PMID:10336852
- MIR206: EXP from CTD PMID:22050707
- MIR330: EXP from CTD PMID:22050707
- MIR10B: EXP from CTD PMID:22050707
- JAK2: treatment, ISO PMID:23747931; ISO PMID:23796350
- KNG1: EXP from CTD PMID:2535056
- H19: ameliorates, ISO PMID:31284127
- MIR188: EXP from CTD PMID:22050707
- NPPB (natriuretic peptide B): ISO PMID:21168723
- IL18: ISO PMID:19164288; ISO PMID:19805173
- MIR452: EXP from CTD PMID:22050707
- MAPK3: ISO PMID:28814571 | treatment, ISO PMID:25345742
- MIR196B: EXP from CTD PMID:22050707
- ANXA1: ISO PMID:11641252; ISO PMID:22924634 | treatment, IDA PMID:22924634
- THBS1: ISO PMID:16179730
- PLCD1: ISO PMID:12623065
- ATP5F1D: ISO PMID:25305180 | treatment, ISO PMID:26109848
- MIR186: EXP from CTD PMID:22050707
- MIR361: EXP from CTD PMID:22050707
- NOS2: EXP from CTD PMID:12003803; ISO PMID:21844074
- NPY1R: ISO PMID:17562528
- MIR30C1: EXP from CTD PMID:34217758
- ADRB2: ISO PMID:16269402
- COBLL1: EXP from CTD PMID:34355838
- SUV39H1: treatment, ISO PMID:24752040
- GRK2: ISO PMID:23467820 | severity, ISO PMID:24170934 | susceptibility, ISO PMID:27601479 | treatment, ISO PMID:27296507; ISO PMID:27865836
- GDF11: ISO PMID:30765322
- LINC01588: EXP from CTD PMID:35258167
- TFRC: EXP from CTD PMID:18549825
- SPP1: ISO PMID:15165989
- UCN: ISO PMID:15806110
- ATF3 (activating transcription factor 3): ISO PMID:11485922
- CRP: ISO PMID:21122204
- RAP1A (RAP1A, member of RAS oncogene family): treatment, ISO PMID:20501665
- TEK: ISO PMID:12737621
- LUM: ISO PMID:11348051
- GPX3: IEP PMID:11043918
- CCL2: EXP from CTD PMID:12087064; ISO PMID:10908159
- MB: ISO PMID:15132981 | treatment, ISO PMID:31455109
- C5: ISO PMID:9631876 | treatment, ISO PMID:23067403
- SHH (sonic hedgehog signaling molecule): ISO PMID:18228117
- MIR126: EXP from CTD PMID:22050707
- IL6: treatment, ISO PMID:27087891; ISO PMID:31583047
- MYD88: ISO PMID:14962484
- BRD4: ISO PMID:33982231
- FIS1: ameliorates, ISO PMID:30259997
- IL6R: IDA PMID:16056242
- MIR362: EXP from CTD PMID:22050707
- HSPA1A: treatment, ISO PMID:20501665
- CASP1: EXP from CTD PMID:14998631
- PARP1 (poly(ADP-ribose) polymerase 1): ISO PMID:23598272; ISO PMID:9670921
- SERPING1: treatment, IDA PMID:16942749
- EGLN1: susceptibility, ISO PMID:20185832
- CASP3: EXP from CTD PMID:14998631; ISO PMID:18470603 | ameliorates, ISO PMID:30259997 | treatment, ISO PMID:29538428
- SELP: EXP from CTD PMID:12087064; ISO PMID:21146547
- ANKRD1 (ankyrin repeat domain 1): ISO PMID:19299913
- UTS2R: ISO PMID:17900760
- GJA1: EXP from CTD PMID:17445419
- ANK2: ISO PMID:9378703
- IL18BP: IDA PMID:19805173; ISO PMID:19164288
- SMAD1 (SMAD family member 1): IDA PMID:15911698
- LEP: ISO PMID:21122204
- PPARD: ISO PMID:19997057
- PRKCB: ISO PMID:15878997
- PTGS2: ISO PMID:17660401
- MIR493: EXP from CTD PMID:22050707
- INHBA: ISO PMID:30765322
- HSPA1B: treatment, ISO PMID:20501665
- MIR503: EXP from CTD PMID:22050707
- CX3CR1: IEP PMID:15786508
- IL36R: ISO PMID:32048631
- BAD: ISO PMID:15339931 | treatment, ISO PMID:23364609
- MIR210: ISO PMID:28661226 | sexual dimorphism, ISO PMID:35296158
- C3: ISO PMID:11560858
- YES1: ISO PMID:30259997
- MIR15A: EXP from CTD PMID:22050707
- MAPK1: ISO PMID:15653762 | treatment, ISO PMID:25345742
- NOX1: ISO PMID:33658472
- TP53: ISO PMID:18317410
- SLC2A4: ISO PMID:10336852
- FAS: treatment, ISO PMID:21316771
- NUCLEOLIN: ISO PMID:23594402
- AKT1: ISO PMID:20217242
- ARRB2: ISO PMID:29016703
- PRKAA2: treatment, ISO PMID:20501665
- ATP2A2: EXP from CTD PMID:10734148 | treatment, ISO PMID:28637456
- LEPR (leptin receptor): ISO PMID:15284063; ISO PMID:17134725
- BCL2L1: treatment, ISO PMID:12668130
- MIR376A1: ISO from CTD PMID:22050707
- MIR335: EXP from CTD PMID:22050707
- VDAC1: EXP from CTD PMID:25488258
- MAP2K6: IMP PMID:15492008; ISO PMID:14749328
- MIRLET7I: EXP from CTD PMID:22050707
- HIF1A: EXP from CTD PMID:18549825; ISO PMID:12189448; ISO PMID:19727523 | treatment, ISO PMID:20170615
- MIR582: EXP from CTD PMID:22050707
- AHR: treatment, ISO PMID:35788946
- MIR429: EXP from CTD PMID:22050707
- ADIPOQ: EXP from CTD PMID:16155579
- IL1A: ISO PMID:7622355 | treatment, IDA PMID:8576926
- CCR2 (C-C motif chemokine receptor 2): IEP PMID:15786508
- MIR34C: EXP from CTD PMID:22050707
- XIAP: EXP from CTD PMID:14998631 | treatment, ISO PMID:20501665
- SIRT1: EXP from CTD PMID:21060073
- NDUFS1: treatment, ISO PMID:21700931
- MAPK14: ISO PMID:14749328
- MIR197: EXP from CTD PMID:22050707
- MIR376B: EXP from CTD PMID:22050707
- RELA: ISO PMID:18636044 | treatment, ISO PMID:31583047
- ACVR2B: ISO PMID:30765322 | treatment, IMP PMID:30765322
- IL10: ISO PMID:19275881 | treatment, ISO PMID:23840272
- ANK1: ISO PMID:9378703
- BTG2: ISO PMID:12909328
- MIR744: EXP from CTD PMID:22050707
- VCAN: ISO PMID:16311904
- HMGB1: EXP from CTD PMID:21113057 | treatment, ISO PMID:19540007; ISO PMID:23531454
- PRKG1 (protein kinase cGMP-dependent 1): treatment, ISO PMID:18332860; ISO PMID:19845676
- EDNRB: ISO PMID:21048781
- VDR: ISO PMID:25365634
- RHOA: ISO PMID:17322412
- GSR: treatment, ISO PMID:24769323
- SMAD4: treatment, ISO PMID:22913380
- CCR5: IEP PMID:15786508
- GSK3B: treatment, ISO PMID:20217242; ISO PMID:26918336; ISO PMID:29978610
- BLK: ISO PMID:17562528
- CASP7: EXP from CTD PMID:14998631 | treatment, ISO PMID:29538428
- CASP12: EXP from CTD PMID:14998631; ISO PMID:19406177 | treatment, ISO PMID:25547710
- MIR337: EXP from CTD PMID:22050707
- MAP1LC3A: ISO PMID:20812860 | treatment, ISO PMID:20821058
- MFN2: treatment, ISO PMID:24721408
- HRH3: ISO PMID:15076218
- MIR451A: EXP from CTD PMID:22050707
- MIR145: ISO PMID:33658472 | treatment, ISO PMID:31583047
- PROCR: treatment, ISO PMID:26994471
- MIR26A1: treatment, ISO PMID:29978610
- MIR134: EXP from CTD PMID:22050707
- PPARGC1A: treatment, ISO PMID:19096023
- CNR1: ISO PMID:18771032
- AGER: ISO PMID:16505177
- MIR142: EXP from CTD PMID:22050707
- UCP3: ISO PMID:19526854
- HSF1: ISO PMID:22426029
- MIR28: EXP from CTD PMID:22050707
- MIR433: EXP from CTD PMID:22050707
- TGFB1: treatment, ISO PMID:22913380
- FADD (Fas associated via death domain): ISO PMID:26038570 | treatment, ISO PMID:26948086
- ALB (albumin): EXP from CTD PMID:9572063
- IRF9: IEP PMID:25150882 | ameliorates, ISO PMID:25150882 | exacerbates, ISO PMID:25150882
- MIR181C: EXP from CTD PMID:22050707
- CXCL5: ISO PMID:11342480
- TNNI3: ameliorates, ISO PMID:30259997
- ESR2: ISO PMID:18656630
- MIR146B: ISO PMID:19380620
- MIR10A: EXP from CTD PMID:22050707
- SERPINE1: treatment, ISO PMID:26958805
- KCNJ11: ISO PMID:17906066
- KCNJ8: ISO PMID:12234964
- MIR137: EXP from CTD PMID:22050707
- DIABLO: EXP from CTD PMID:14998631
